Organism: Macaca mulatta
Source: Gene Ontology annotations
Aspect: molecular function
Evidence codes: IEA electronic annotation

Genes annotated directly (1):
- SLC38A3 (solute carrier family 38 member 3): enables, IEA

GO term: L-glutamine, sodium:proton antiporter activity
Enables the transfer of a solute or solutes from one side of a membrane to the other according to the reaction: H+(in) + L-glutamine(out) + Na+(out) = H+(out) + L-glutamine(in) + Na+(in).
Identifier: GO:0140830
Parent terms: is a L-glutamine transmembrane transporter activity; is a sodium:proton antiporter activity; is a amino acid:monoatomic cation antiporter activity
